Disease: functional gastric disease
Species: Drosophila melanogaster
Database: Alliance of Genome Resources disease annotations
Identifier: DOID:1159
Parent terms: is a stomach disease
Child terms with annotated genes: gastroparesis (1)
Evidence codes: IEA electronic annotation

Associated genes (2):
- SecCl (Secretory chloride channel): implicated via orthology, IEA based on HTR3A (Hsa)
- SerT (Serotonin transporter): implicated via orthology, IEA based on SLC6A4 (Hsa)

Further genes annotated to more specific terms (1):
- Nos (Nitric oxide synthase)
